GO term: positive regulation of G1/S transition of mitotic cell cycle
Species: Candidozyma auris
Database: Gene Ontology annotations
Description: Any signaling pathway that increases or activates a cell cycle cyclin-dependent protein kinase to modulate the switch from G1 phase to S phase of the mitotic cell cycle.
Identifier: GO:1900087
Synonyms: up regulation of G1/S transition of mitotic cell cycle; up-regulation of G1/S transition of mitotic cell cycle; upregulation of G1/S transition of mitotic cell cycle
Parent terms: is a positive regulation of mitotic cell cycle phase transition; is a positive regulation of cell cycle G1/S phase transition; is a regulation of G1/S transition of mitotic cell cycle
Regulates: positively regulates G1/S transition of mitotic cell cycle
Child terms with annotated genes: traversing start control point of mitotic cell cycle (2)
Aspect: biological process
Evidence codes: IEA electronic annotation

Genes annotated directly (2):
- B9J08_004162: acts upstream of or within, IEA
- B9J08_001138: acts upstream of or within, IEA

Further genes annotated to more specific terms (2):
- B9J08_000074
- B9J08_003376
